GO term: negative regulation of cAMP/PKA signal transduction
Species: Schizosaccharomyces pombe
Database: Gene Ontology annotations
Description: Any process that stops, prevents or reduces the frequency, rate or extent of cAMP/PKA signal transduction.
Identifier: GO:0141162
Synonyms: negative regulation of cAMP/PKA signaling
Parent terms: is a regulation of cAMP/PKA signal transduction; is a negative regulation of intracellular signal transduction
Regulates: negatively regulates cAMP/PKA signal transduction
Aspect: biological process
Evidence codes: IBA biological aspect of ancestor

Genes annotated directly (1):
- cgs2 (dual-specifity cAMP/cGMP phosphodiesterase Cgs2): involved in, IBA
